GO term: positive regulation of pseudohyphal growth
Species: Saccharomyces cerevisiae S288C
Database: Gene Ontology annotations
Description: Any process that activates or increases the frequency, rate or extent of pseudohyphal growth.
Identifier: GO:2000222
Parent terms: is a positive regulation of cell growth; is a positive regulation of growth of unicellular organism as a thread of attached cells; is a regulation of pseudohyphal growth
Regulates: positively regulates pseudohyphal growth
Child terms with annotated genes: positive regulation of pseudohyphal growth by positive regulation of transcription from RNA polymerase II promoter (1)
Aspect: biological process
Evidence codes: IDA direct assay; IGI genetic interaction; IMP mutant phenotype; IPI physical interaction

Genes annotated directly (9):
- CDC42 (Rho family GTPase CDC42): involved in, IMP PMID:8643578
- FLO8 (pseudo): involved in, IMP PMID:10064592; IMP PMID:10373537; IMP PMID:10591965; IDA PMID:12024012; 1 more
- MSN1 (Msn1p): involved in, IMP PMID:8710886
- MSS11 (Mss11p): involved in, IMP PMID:9987114
- PHD1 (Phd1p): involved in, IMP PMID:8114741
- RAS2 (Ras family GTPase RAS2): involved in, IMP PMID:1547504; IMP PMID:8643578
- RGA1 (GTPase-activating protein RGA1): involved in, IPI with CDC42 PMID:7498791
- SNF1 (AMP-activated serine/threonine-protein kinase catalytic subunit SNF1): involved in, IGI with NRG2, NRG1 PMID:12024013; IMP PMID:12024013
- TEC1 (Tec1p): involved in, IDA PMID:9036858

Further genes annotated to more specific terms (1):
- ASH1 (DNA-binding transcription repressor ASH1)
